Harlequin ichthyosis
Homo sapiens, Enrichr library Rare Diseases GeneRIF Gene Lists

Set type: genes associated with a disease
Resource: https://www.ncbi.nlm.nih.gov/gene/about-generif

Genes (36):
- ABCA12 (ATP binding cassette subfamily A member 12)
- ABHD5 (abhydrolase domain containing 5, lysophosphatidic acid acyltransferase)
- AKT1 (AKT serine/threonine kinase 1)
- ALOX12 (arachidonate 12-lipoxygenase, 12S type)
- ALOX12B (arachidonate 12-lipoxygenase, 12R type)
- ALOXE3 (arachidonate epidermal lipoxygenase 3)
- CAPN12 (calpain 12)
- CERS3 (ceramide synthase 3)
- CST6 (cystatin E/M)
- CYP4F22 (cytochrome P450 family 4 subfamily F member 22)
- CYP4V2 (cytochrome P450 family 4 subfamily V member 2)
- DSC1 (desmocollin 1)
- DSG1 (desmoglein 1)
- FLG (filaggrin)
- IL17A (interleukin 17A)
- IL23A (interleukin 23 subunit alpha)
- KLK5 (kallikrein related peptidase 5)
- KLK7 (kallikrein related peptidase 7)
- KRT1 (keratin 1)
- KRT10 (keratin 10)
- KRT2 (keratin 2)
- LAMC1 (laminin subunit gamma 1)
- LORICRIN (loricrin cornified envelope precursor protein)
- NIPAL4 (NIPA like domain containing 4)
- PNPLA1 (patatin like domain 1, omega-hydroxyceramide transacylase)
- PNPLA2 (patatin like domain 2, triacylglycerol lipase)
- PPARD (peroxisome proliferator activated receptor delta)
- SGPL1 (sphingosine-1-phosphate lyase 1)
- SNAP29 (synaptosome associated protein 29)
- SPINK5 (serine peptidase inhibitor Kazal type 5)
- STS (steroid sulfatase)
- SULT2B1 (sulfotransferase family 2B member 1)
- TGM1 (transglutaminase 1)
- TGM5 (transglutaminase 5)
- TTC7A (tetratricopeptide repeat domain 7A)
- VPS33B (VPS33B late endosome and lysosome associated)
